Organism: Homo sapiens
Source: Harmonizome dataset CORUM Protein Complexes
Set type: protein complex
Association: protein-protein complex associations from curated complexes
Measurement: association by literature curation

Genes (7):
PPP2R1A, CACNA1C, ADRB2, GNAS, PRKAR2B, ADCY8, CAV3

Gene set: Caveolar macromolecular signaling complex
A complex composed of proteins required for beta adrenergic receptor activation of protein kinase A. It includes the Cav 12. subunit of L-type calcium channel, protein kinase A regulatory subunit 2(PKAR2), adenyl cyclase, beta-adrenergic receptor, G-alpha-S, protein phosphatase 2A (PP2A) and caveolin 3 (CAV3). (Gene Ontology, GO_0002095)
Link: http://mips.helmholtz-muenchen.de/genre/proj/corum/complexdetails.html?id=384
